# embryonic limb morphogenesis (GO:0030326)

Organism: Homo sapiens
Source: miEAA, GO Annotations indirect mature

microRNAs (412):
hsa-let-7a-3p, hsa-let-7b-3p, hsa-let-7b-5p, hsa-let-7f-1-3p, hsa-let-7f-2-3p, hsa-miR-101-3p, hsa-miR-103a-3p, hsa-miR-106b-5p, hsa-miR-10b-5p, hsa-miR-1185-1-3p, hsa-miR-1185-2-3p, hsa-miR-1205, hsa-miR-1227-5p, hsa-miR-122b-5p, hsa-miR-1238-3p, hsa-miR-124-3p, hsa-miR-1245b-3p, hsa-miR-1249-3p, hsa-miR-125a-3p, hsa-miR-127-3p, hsa-miR-1277-5p, hsa-miR-128-1-5p, hsa-miR-128-2-5p, hsa-miR-1285-5p, hsa-miR-1292-3p,
hsa-miR-1301-3p, hsa-miR-1301-5p, hsa-miR-130a-3p, hsa-miR-130b-3p, hsa-miR-135a-5p, hsa-miR-135b-5p, hsa-miR-137-3p, hsa-miR-138-2-3p, hsa-miR-140-3p, hsa-miR-141-3p, hsa-miR-142-5p, hsa-miR-144-3p, hsa-miR-145-5p, hsa-miR-1468-3p, hsa-miR-1471, hsa-miR-147a, hsa-miR-148a-3p, hsa-miR-149-5p, hsa-miR-153-5p, hsa-miR-155-5p, hsa-miR-1587, hsa-miR-15a-5p, hsa-miR-15b-5p, hsa-miR-16-5p, hsa-miR-17-5p,
hsa-miR-181b-2-3p, hsa-miR-181b-3p, hsa-miR-185-3p, hsa-miR-188-5p, hsa-miR-1908-5p, hsa-miR-1909-3p, hsa-miR-190a-3p, hsa-miR-1913, hsa-miR-193a-3p, hsa-miR-193b-3p, hsa-miR-194-3p, hsa-miR-195-5p, hsa-miR-196a-5p, hsa-miR-199a-5p, hsa-miR-19a-3p, hsa-miR-19b-3p, hsa-miR-200a-3p, hsa-miR-203a-3p, hsa-miR-203b-3p, hsa-miR-204-5p, hsa-miR-205-5p, hsa-miR-20a-3p, hsa-miR-20a-5p, hsa-miR-20b-5p, hsa-miR-21-5p,
hsa-miR-211-3p, hsa-miR-211-5p, hsa-miR-2110, hsa-miR-212-3p, hsa-miR-218-5p, hsa-miR-219a-5p, hsa-miR-221-3p, hsa-miR-223-5p, hsa-miR-23a-5p, hsa-miR-23b-5p, hsa-miR-2467-3p, hsa-miR-25-5p, hsa-miR-26b-5p, hsa-miR-297, hsa-miR-29b-3p, hsa-miR-300, hsa-miR-301a-3p, hsa-miR-301b-3p, hsa-miR-302a-3p, hsa-miR-302b-3p, hsa-miR-302c-3p, hsa-miR-302d-3p, hsa-miR-302e, hsa-miR-30a-5p, hsa-miR-30b-5p,
hsa-miR-30d-5p, hsa-miR-30e-5p, hsa-miR-3119, hsa-miR-3124-3p, hsa-miR-3127-5p, hsa-miR-3136-5p, hsa-miR-3138, hsa-miR-3147, hsa-miR-3148, hsa-miR-3151-5p, hsa-miR-3154, hsa-miR-3161, hsa-miR-3180, hsa-miR-3180-3p, hsa-miR-3183, hsa-miR-3186-3p, hsa-miR-3187-3p, hsa-miR-3196, hsa-miR-324-3p, hsa-miR-329-3p, hsa-miR-335-3p, hsa-miR-335-5p, hsa-miR-340-5p, hsa-miR-342-5p, hsa-miR-34a-5p,
hsa-miR-34c-5p, hsa-miR-3606-3p, hsa-miR-362-3p, hsa-miR-3620-5p, hsa-miR-3661, hsa-miR-3666, hsa-miR-3670, hsa-miR-3671, hsa-miR-3678-3p, hsa-miR-3679-3p, hsa-miR-3680-3p, hsa-miR-3689d, hsa-miR-369-3p, hsa-miR-3690, hsa-miR-371a-5p, hsa-miR-371b-5p, hsa-miR-372-3p, hsa-miR-372-5p, hsa-miR-373-3p, hsa-miR-373-5p, hsa-miR-374a-5p, hsa-miR-374b-3p, hsa-miR-374b-5p, hsa-miR-374c-5p, hsa-miR-375-3p,
hsa-miR-378a-3p, hsa-miR-378b, hsa-miR-378c, hsa-miR-378d, hsa-miR-378e, hsa-miR-378f, hsa-miR-378h, hsa-miR-378i, hsa-miR-381-3p, hsa-miR-3912-5p, hsa-miR-3942-3p, hsa-miR-3942-5p, hsa-miR-3973, hsa-miR-410-3p, hsa-miR-422a, hsa-miR-424-5p, hsa-miR-4255, hsa-miR-4260, hsa-miR-4265, hsa-miR-4270, hsa-miR-4271, hsa-miR-4277, hsa-miR-4282, hsa-miR-4283, hsa-miR-4287,
hsa-miR-4295, hsa-miR-4296, hsa-miR-4311, hsa-miR-4313, hsa-miR-4318, hsa-miR-4322, hsa-miR-433-3p, hsa-miR-433-5p, hsa-miR-4330, hsa-miR-4420, hsa-miR-4425, hsa-miR-4435, hsa-miR-4439, hsa-miR-4441, hsa-miR-4445-5p, hsa-miR-4446-5p, hsa-miR-4462, hsa-miR-4467, hsa-miR-448, hsa-miR-4480, hsa-miR-4482-3p, hsa-miR-4489, hsa-miR-4492, hsa-miR-4498, hsa-miR-449a,
hsa-miR-449b-3p, hsa-miR-449b-5p, hsa-miR-450b-5p, hsa-miR-452-5p, hsa-miR-4524a-5p, hsa-miR-4524b-5p, hsa-miR-4530, hsa-miR-4537, hsa-miR-454-3p, hsa-miR-455-3p, hsa-miR-4656, hsa-miR-4660, hsa-miR-4664-5p, hsa-miR-4666a-3p, hsa-miR-4667-5p, hsa-miR-4671-5p, hsa-miR-4675, hsa-miR-4676-3p, hsa-miR-4685-3p, hsa-miR-4691-3p, hsa-miR-4693-3p, hsa-miR-4693-5p, hsa-miR-4694-3p, hsa-miR-4699-3p, hsa-miR-4700-5p,
hsa-miR-4701-5p, hsa-miR-4703-5p, hsa-miR-4708-3p, hsa-miR-4711-3p, hsa-miR-4713-5p, hsa-miR-4714-3p, hsa-miR-4723-3p, hsa-miR-4725-3p, hsa-miR-4741, hsa-miR-4747-5p, hsa-miR-4752, hsa-miR-4767, hsa-miR-4775, hsa-miR-4781-3p, hsa-miR-4782-3p, hsa-miR-4800-5p, hsa-miR-484, hsa-miR-486-3p, hsa-miR-491-3p, hsa-miR-497-5p, hsa-miR-5001-5p, hsa-miR-5002-3p, hsa-miR-5002-5p, hsa-miR-5009-5p, hsa-miR-500a-5p,
hsa-miR-500b-3p, hsa-miR-5011-5p, hsa-miR-503-5p, hsa-miR-5047, hsa-miR-507, hsa-miR-508-3p, hsa-miR-510-3p, hsa-miR-5100, hsa-miR-513a-3p, hsa-miR-513c-3p, hsa-miR-5196-5p, hsa-miR-5197-5p, hsa-miR-519a-3p, hsa-miR-519b-3p, hsa-miR-519c-3p, hsa-miR-519d-3p, hsa-miR-520a-3p, hsa-miR-520b-3p, hsa-miR-520c-3p, hsa-miR-520d-3p, hsa-miR-520e-3p, hsa-miR-520g-3p, hsa-miR-520h, hsa-miR-524-3p, hsa-miR-525-3p,
hsa-miR-548ac, hsa-miR-548ae-3p, hsa-miR-548ah-3p, hsa-miR-548aj-3p, hsa-miR-548aj-5p, hsa-miR-548am-3p, hsa-miR-548ao-3p, hsa-miR-548aq-3p, hsa-miR-548at-3p, hsa-miR-548aw, hsa-miR-548ay-3p, hsa-miR-548az-5p, hsa-miR-548bb-3p, hsa-miR-548c-3p, hsa-miR-548d-3p, hsa-miR-548f-5p, hsa-miR-548g-5p, hsa-miR-548h-3p, hsa-miR-548j-3p, hsa-miR-548l, hsa-miR-548n, hsa-miR-548s, hsa-miR-548t-5p, hsa-miR-548x-3p, hsa-miR-548x-5p,
hsa-miR-548z, hsa-miR-552-3p, hsa-miR-552-5p, hsa-miR-557, hsa-miR-558, hsa-miR-5583-3p, hsa-miR-5584-5p, hsa-miR-561-3p, hsa-miR-562, hsa-miR-564, hsa-miR-567, hsa-miR-5680, hsa-miR-5692b, hsa-miR-5692c, hsa-miR-5697, hsa-miR-5701, hsa-miR-576-5p, hsa-miR-580-3p, hsa-miR-584-3p, hsa-miR-588, hsa-miR-589-3p, hsa-miR-590-3p, hsa-miR-590-5p, hsa-miR-595, hsa-miR-607,
hsa-miR-6132, hsa-miR-6134, hsa-miR-615-3p, hsa-miR-616-5p, hsa-miR-619-3p, hsa-miR-627-3p, hsa-miR-628-5p, hsa-miR-629-3p, hsa-miR-631, hsa-miR-646, hsa-miR-6499-3p, hsa-miR-6502-5p, hsa-miR-6505-5p, hsa-miR-6507-3p, hsa-miR-651-3p, hsa-miR-6516-5p, hsa-miR-653-3p, hsa-miR-655-3p, hsa-miR-656-3p, hsa-miR-663a, hsa-miR-670-3p, hsa-miR-6722-3p, hsa-miR-6754-5p, hsa-miR-6760-3p, hsa-miR-6766-3p,
hsa-miR-6769b-3p, hsa-miR-6770-5p, hsa-miR-6780a-3p, hsa-miR-6780b-5p, hsa-miR-6781-5p, hsa-miR-6787-5p, hsa-miR-6790-3p, hsa-miR-6793-5p, hsa-miR-6796-3p, hsa-miR-6814-3p, hsa-miR-6816-5p, hsa-miR-6818-5p, hsa-miR-6820-5p, hsa-miR-6821-3p, hsa-miR-6826-3p, hsa-miR-6826-5p, hsa-miR-6829-5p, hsa-miR-6832-3p, hsa-miR-6833-5p, hsa-miR-6836-5p, hsa-miR-6838-5p, hsa-miR-6847-5p, hsa-miR-6851-5p, hsa-miR-6853-5p, hsa-miR-6866-3p,
hsa-miR-6867-3p, hsa-miR-6867-5p, hsa-miR-6868-3p, hsa-miR-6872-5p, hsa-miR-6881-3p, hsa-miR-6882-3p, hsa-miR-6887-3p, hsa-miR-7108-3p, hsa-miR-711, hsa-miR-7111-3p, hsa-miR-7112-5p, hsa-miR-7113-3p, hsa-miR-7151-3p, hsa-miR-7154-5p, hsa-miR-7158-3p, hsa-miR-744-5p, hsa-miR-7515, hsa-miR-762, hsa-miR-769-3p, hsa-miR-8058, hsa-miR-8063, hsa-miR-8064, hsa-miR-8075, hsa-miR-8089, hsa-miR-8485,
hsa-miR-877-3p, hsa-miR-889-5p, hsa-miR-892a, hsa-miR-892c-3p, hsa-miR-92a-3p, hsa-miR-92b-3p, hsa-miR-93-5p, hsa-miR-936, hsa-miR-943, hsa-miR-9500, hsa-miR-98-3p, hsa-miR-99a-5p
